GO term: magnesium ion binding
Species: Candida dubliniensis CD36
Database: Gene Ontology annotations
Description: Binding to a magnesium (Mg) ion.
Identifier: GO:0000287
Synonyms: magnesium binding; Mg binding
Parent terms: is a metal ion binding
Aspect: molecular function
Evidence codes: IEA electronic annotation

Genes annotated directly: enables, IEA (41):
- AGM1 (phosphoacetylglucosamine mutase)
- CD36_04380 (putative aminophospholipid-translocating P4-type ATPase)
- CD36_08900 (inorganic diphosphatase)
- CD36_16690 (putative acireductone synthase)
- CD36_41710 (ribose phosphate diphosphokinase subunit)
- CD36_42640 (cell proliferation protein)
- CD36_42960 (aminophospholipid-translocating P4-type ATPase)
- CD36_50290 (ribose phosphate diphosphokinase subunit)
- CD36_50570 (aminophospholipid-translocating P4-type ATPase)
- CD36_63760 (RNA-DNA hybrid ribonuclease)
- CD36_83200 (uncharacterized protein)
- CD36_87150 (aminophospholipid-translocating P4-type ATPase)
- CD36_87400 (phosphoribomutase)
- CDC19 (pyruvate kinase)
- CYR1 (adenylate cyclase)
- DUT1 (bifunctional dITP/dUTP diphosphatase)
- ENO1 (phosphopyruvate hydratase)
- FAS2 (trifunctional fatty acid synthase subunit)
- FRS1 (phenylalanine--tRNA ligase subunit beta)
- HIS1 (ATP phosphoribosyltransferase)
- IDH1 (isocitrate dehydrogenase (NAD(+)))
- IDH2 (isocitrate dehydrogenase (NAD(+)))
- IDP1 (isocitrate dehydrogenase (NADP(+)))
- IDP2 (isocitrate dehydrogenase (NADP(+)))
- ILV2 (acetolactate synthase catalytic subunit)
- IPP1 (inorganic diphosphatase)
- ISN1 (IMP 5'-nucleotidase)
- KEM1 (chromatin-binding exonuclease)
- LEU2 (3-isopropylmalate dehydrogenase)
- LYS12 (homoisocitrate dehydrogenase)
- LYS5 (holo-)
- PDC11 (indolepyruvate decarboxylase 1)
- PDC12 (Pdc12p)
- PGM2 (phosphoglucomutase)
- PPT2 (holo-)
- PRS1 (ribose phosphate diphosphokinase subunit)
- PRS5 (ribose phosphate diphosphokinase subunit)
- RNH1 (Rnh1p)
- THG1 (tRNA guanylyltransferase)
- THI6 (bifunctional hydroxyethylthiazole kinase/thiamine-phosphate diphosphorylase)
- UBA1 (E1 ubiquitin-activating protein)
